Relations of Homo sapiens SLC25A5 in MSigDB transcription factor motif sets, through Pathway Commons

SLC25A5 has its expression controlled by AR; EGR4; ELK1; ESRRA; ETS2; ETV7; FOXF2; HNF4A; MAX; MYC; MYOD1; PPARA; SP1; TCF3; VDR.